Relations of Homo sapiens UBE3D in curated interaction databases, through Pathway Commons

UBE3D interacts with BORA (IntAct/BioGRID) [PMID 28514442, 33961781]; C1QTNF9B (BioGRID) [PMID 33961781]; CAPZB (BioGRID) [PMID 35271311]; CCM2 (IntAct/BioGRID) [PMID 28514442, 33961781]; CCNB1 (BioGRID) [PMID 15749827]; CPSF3 (IntAct/BioGRID) [PMID 24981860, 26496610, 28514442, 33961781]; CPSF4 (BioGRID) [PMID 24981860]; CSTF2 (BioGRID) [PMID 24981860]; CUL3 (BioGRID) [PMID 35563538]; DEFA1 (IntAct/BioGRID) [PMID 28514442, 33961781]; DEFA1B (IntAct/BioGRID) [PMID 28514442, 33961781]; DNAAF2 (IntAct/BioGRID) [PMID 24981860, 27173435, 28514442, 33961781]; FKBP6 (IntAct/BioGRID) [PMID 26186194, 28514442, 33961781]; GTPBP2 (IntAct/BioGRID) [PMID 28514442, 33961781]; HSP90AB4P (IntAct/BioGRID) [PMID 28514442, 33961781]; KLHDC2 (IntAct/BioGRID) [PMID 28514442, 33961781]; LCN9 (BioGRID) [PMID 33961781]; LMO1 (BioGRID) [PMID 33961781]; LMO3 (BioGRID) [PMID 33961781]; MAGEA11 (IntAct/BioGRID) [PMID 32296183]; MEMO1 (IntAct/BioGRID) [PMID 26186194, 28514442, 33961781]; NOP53 (BioGRID) [PMID 24981860]; NXPH1 (BioGRID) [PMID 33961781]; PCNA (BioGRID) [PMID 36094642]; PLEKHA4 (BioGRID) [PMID 31091453].
UBE3D interacts with PPM1A (IntAct/BioGRID) [PMID 28514442, 33961781]; SLC31A1 (BioGRID) [PMID 33961781]; STIP1 (IntAct/BioGRID) [PMID 28514442, 33961781]; SUFU (IntAct/BioGRID) [PMID 28514442, 33961781]; SYMPK (BioGRID) [PMID 24981860]; TCTN2 (BioGRID) [PMID 33961781]; TRIM25 (BioGRID) [PMID 29117863]; TRIM28 (BioGRID) [PMID 36094642]; TSC22D3 (IntAct/BioGRID) [PMID 28514442]; TUBA4A (IntAct/BioGRID) [PMID 28514442, 33961781]; UBE2C (BioGRID) [PMID 15749827].